neonatal-onset type II citrullinemia
Xenopus laevis, Alliance of Genome Resources disease annotations

A citrullinemia characterized by poor growth, intrahepatic cholestasis, and increased serum citrulline that has material basis in homozygous or compound heterozygous mutation in the SLC25A13 gene on chromosome 7q21.

Identifier: DOID:0070341
Synonyms: CDNI; neonatal citrullinemia; neonatal citrullinemias; neonatal intrahepatic cholestasis caused by citrin deficiency; NEONATAL INTRAHEPATIC CHOLESTASIS DUE TO CITRIN DEFICIENCY; neonatal-onset citrullinemia type 2
Parent terms: is a autosomal recessive disease; is a Citrullinemia Type 2
Evidence codes: IEA electronic annotation

Associated genes (2):
- slc25a13.L (solute carrier family 25 member 13 L homeolog): implicated via orthology, IEA based on SLC25A13 (Hsa)
- slc25a13.S (solute carrier family 25 member 13 S homeolog): implicated via orthology, IEA based on SLC25A13 (Hsa)
